Gene-disease associations from all sources, text mining included, DisGeNET
Organism: Homo sapiens

Abnormal type II collagen: COL2A1
Abnormal umbilical cord: F7
Abnormal umbilical stump bleeding: F2, F10, F13A1, F13B, SERPINF2
Abnormal upper to lower segment ratio: RPS6KA3
Abnormal urine alpha-ketoglutarate concentration: OGDH
Abnormal urine potassium concentration: CYP11A1
Abnormal urine sodium concentration: HSD11B2
Abnormal uvea morphology: PTCH1
Abnormal vena cava morphology: GNAQ, UBE2A
Abnormal venous morphology: GNAQ, PIK3CA
Abnormal ventricular septum morphology: FLNC, MAP2K2
Abnormal vestibulo-ocular reflex: CACNA1A
Abnormal visual accommodation: GNA11, GNAQ, BAP1, SF3B1, CYSLTR2
Abnormal visual field test: BRAF, CTNNB1, ATP6, CDH23
Abnormal visual fixation: RANBP2
Abnormal vitamin B12 level: FAS, FASLG, CASP10, PRKCD, RASGRP1
Abnormal vitreous humor morphology: COL2A1, COL11A1
Abnormal vocal cord morphology: SEPSECS
Abnormal yolk sac: VEGFA
Abnormalities of placenta or umbilical cord: TTC37
Abnormalities, Drug-Induced: RHOA, CAT, EPHX1, WNT11, CRBN
Abnormality of B cell physiology: PNP
Abnormality of T cells: CD4, SMARCAL1
Abnormality of acetylcarnitine metabolism: GCDH
Abnormality of alkaline phosphatase activity: HNF1B
Abnormality of bladder morphology: SMAD3
Abnormality of bone marrow stromal cells: RPS14
Abnormality of buccal mucosa: CYP26C1, KLLN
Abnormality of canine: APC, FGF3, CHSY1
Abnormality of carbohydrate metabolism/homeostasis: SGSH
Abnormality of cellular immune system: MYH7, MYOC, RAC2, MYOCOS
Abnormality of central motor conduction: POLG
Abnormality of central sensory function: NF2, PDGFB, SMARCB1, SUFU
Abnormality of central somatosensory evoked potentials: CYP27A1
Abnormality of chorioretinal pigmentation: BEST1
Abnormality of chromosome segregation: NKX2-5, GJA1, LBR, MECP2, RAI1
Abnormality of circulating cortisol level: HSD11B2
Abnormality of circulating leptin level: LMNA
Abnormality of complement system: C1S, LMNA
Abnormality of connective tissue: FBN1, FBN2, GJB2, PDGFRB
